GO term: tRNA (guanosine(9)-N1)-methyltransferase activity
Species: Candidozyma auris
Database: Gene Ontology annotations
Description: Catalysis of the reaction: guanosine9 in tRNA + S-adenosyl-L-methionine = H+ + N1-methylguanosine9 in tRNA + S-adenosyl-L-homocysteine.
Identifier: GO:0052905
Synonyms: tRNA (guanine(9)-N(1))-methyltransferase activity; tRNA (guanosine(9)-N(1))-methyltransferase activity; tRNA (guanosine(9)-N1-)-methyltransferase activity
Parent terms: is a tRNA (guanine) methyltransferase activity
Aspect: molecular function
Evidence codes: IEA electronic annotation

Genes annotated directly (1):
- B9J08_003890: enables, IEA
